Organism: Homo sapiens
Source: Harmonizome dataset GeneRIF Biological Term Annotations
Set type: biological term
Association: gene-biological term associations from literature-supported statements describing functions of genes
Measurement: association by literature curation

Genes (437):
ABCA1, ABCB1, ACE2, ACKR3, ADA, ADAM10, ADAM17, ADAMTS13, ADIPOQ, ADORA1, ADORA2A, ADRA1A, ADRB2, ADSL, AFP, AGRN, AHSP, AKT1, ALK, ALOX12, ANGPT2, ANPEP, APOBEC3B, APOC2, APOL1,
APP, AREG, ARF1, ARHGDIB, ARHGEF2, ARNT, ARRB1, ARRB2, ARSA, ASIC1, ASIC2, ATF3, ATP13A2, ATP7A, ATR, ATXN3, BCHE, BCL2L1, BCL2L11, BCL3, BCL6, BCR, BDKRB1, BDKRB2, BDNF,
BIRC5, BMP2, BMP6, BRAF, BRCA2, BTRC, C3, C9orf72, CASP3, CCL3, CCL4, CCL7, CCN1, CCN2, CCNB1, CCR2, CCR7, CD14, CD1D, CD244, CD300A, CD34, CD36, CD40, CD47,
CD5, CD63, CDC25A, CDH1, CDK1, CDK9, CDKN1A, CDKN2A, CDT1, CEBPA, CEBPB, CFLAR, CFTR, CGB3, CHAD, CHD4, CHEK2, CHUK, CLEC4M, CLU, CMA1, CMKLR1, COL2A1, COL4A1, COMP,
CP, CPEB1, CR2, CRYAA, CRYAB, CSF1R, CSF2, CSF2RB, CSF3, CTLA4, CTNNB1, CX3CL1, CXCL1, CXCL11, CXCL12, CXCL8, CXCR3, CYBA, CYP19A1, CYP2C9, CYP7A1, CYSLTR1, CYTIP, DAPK1, DDB2,
DGKZ, DLL4, DMRT1, DPP4, DTL, DUX4L1, EDN1, EDNRA, EGF, EGFR, EGR1, EIF4E, EIF5A, ELN, EPPIN, ERCC8, ESR1, ESR2, F10, F12, F13A1, F2, F5, FANCA, FANCD2,
FASN, FBXO7, FCGR2A, FCGR3A, FCGR3B, FGF2, FLT3, FLVCR1, FOXM1, FPR2, FURIN, FUS, GABRA1, GDF15, GFER, GIP, GJA8, GMNN, GPLD1, GRIN1, GRN, GSK3B, GYG1, GZMB, GZMH,
H2AX, HBEGF, HCN1, HEXA, HIF1A, HMGB1, HOXA9, HOXB4, HPGDS, HRH1, HSD11B1, HSP90AA1, HSPA1A, HSPA5, HSPA6, HSPB1, HTT, ICAM1, ID1, IDE, IFIH1, IFNA2, IFNG, IGF1R, IGFBP3,
IGHMBP2, IKBKB, IL10, IL13, IL13RA2, IL18, IL1A, IL21, IL27, IL33, IL4, IL6, ILK, INHA, INS, IRAK3, IRF7, ITGA4, ITGA5, ITGAL, ITGAV, ITGB1, ITGB3, KCND2, KCNH2,
KCNQ4, KL, KLF10, KLK12, KMT2A, KRAS, LACRT, LCN2, LEP, LNPEP, LRP1, LY96, LYAR, LYN, MAP3K5, MAPK1, MAPK14, MAPK3, MAPK8, MAPT, MCL1, MCM8, MCM9, MCPH1, MDM2,
MEN1, MFN2, MIR146A, MIR21, MIR9-1, MITF, MORF4, MPO, MPV17, MS4A1, MSTN, MTHFR, MTOR, MUC2, MUC5B, MVP, MYBPC3, MYC, MYCN, NCOR2, NEIL1, NEU3, NFATC1, NFKB1, NFKBIA,
NGF, NME1, NOS1, NOS2, NOS3, NOX4, NRAS, NTHL1, OGT, OPTN, OSBP2, P2RX2, P2RX7, P2RY6, P4HB, PARP1, PASK, PDCD1, PDCD4, PDX1, PGR, PIAS1, PIK3CA, PIKFYVE, PIM1,
PKDCC, PLA2G6, PLAC1, PLAUR, PLCB1, PLK3, PMEL, PML, PPP1R1B, PRDX1, PRF1, PRKCA, PRKCD, PRKCQ, PRKD1, PRKN, PRNP, PROC, PROS1, PRSS8, PSEN1, PTEN, PTGS1, PTGS2, PTH,
PTK2B, PTN, PXDN, PXN, RAB10, RAB5A, RAB7A, RABIF, RAD51, RAD9A, RAF1, RAPGEF2, RAPGEF3, RB1, RBBP8, RECQL, RELA, RELB, RHOA, RHOB, RLN1, ROR2, RPA2, RPGR, RPS6KB1,
RRAS, RXRA, S100A9, S1PR1, SCARB1, SCGB3A1, SELP, SEMA3A, SEMG1, SERPINA1, SERPINA6, SET, SGK1, SIGLEC8, SKP2, SLC12A6, SLC2A1, SLC2A4, SLC6A2, SMAD1, SMAD2, SMAD5, SMAD7, SMARCA5, SMARCD3,
SNCA, SOCS3, SOD1, SORCS1, SORL1, SOS1, SP1, SPATA16, SPATS2L, SPHK1, SPINT1, SPRY2, ST14, STAB1, STAT1, STAT3, STAT5B, STX1A, SYP, TBXT, TDG, TEK, TET2, TFF1, TFF3,
TGFB1, TGFBR2, THBS1, TLR2, TLR3, TLR4, TLR9, TNF, TNFAIP3, TNFRSF18, TNFRSF1A, TNFSF10, TNFSF4, TNNI3, TNNT2, TOPBP1, TP53, TRIM5, TRPV1, TRPV4, TRPV5, TRPV6, TTR, UCHL1, UCP2,
UHRF1, VCAM1, VCL, VHL, VTN, VWF, WT1, XCL1, XPC, XPOT, ZAN, ZYX

Gene set: rapidly
